# DNA replication origin binding

Organism: Candidozyma auris
Source: Gene Ontology annotations
Aspect: molecular function
Evidence codes: IEA electronic annotation

Binding to a DNA replication origin, a unique DNA sequence of a replicon at which DNA replication is initiated and proceeds bidirectionally or unidirectionally.

Genes annotated directly (1):
- B9J08_005515: enables, IEA

Identifier: GO:0003688
Parent terms: is a sequence-specific double-stranded DNA binding
